# regulation of viral entry into host cell

Organism: Bos taurus
Source: Gene Ontology annotations
Aspect: biological process
Evidence codes: IEA electronic annotation

Any process that modulates the frequency, rate or extent of the viral entry into the host cell.

Genes annotated directly (3):
- ACP2 (acid phosphatase 2, lysosomal): involved in, IEA
- NECTIN2 (nectin cell adhesion molecule 2): involved in, IEA
- TRIM62 (tripartite motif containing 62): involved in, IEA

Further genes annotated to more specific terms (4):
P4HB SMPD1 TRIM11 TRIM17

Identifier: GO:0046596
Synonyms: regulation of viral penetration into host cell
Parent terms: is a modulation by symbiont of entry into host; is a regulation of viral life cycle
Regulates: regulates symbiont entry into host cell
Child terms with annotated genes: positive regulation of viral entry into host cell (4)
